G79809MM
Homo sapiens, Harmonizome dataset GlyGen Glycosylated Proteins

Link: https://glygen.org/glycan/G79809MM
Set type: glycan
Association: protein-ligand (chemical) associations curated from protein association studies
Measurement: association by literature curation

Genes (11):
- EPO (erythropoietin)
- REN (renin)
- TFRC (transferrin receptor)
- F10 (coagulation factor X)
- PSAP (prosaposin)
- ITGA5 (integrin subunit alpha 5)
- IFNG (interferon gamma)
- NAGA (alpha-N-acetylgalactosaminidase)
- VWF (von Willebrand factor)
- EGFR (epidermal growth factor receptor)
- ITGB1 (integrin subunit beta 1)
